Compounds and their targets, Probes & Drugs
Organism: Homo sapiens

PD190172: SCN9A (biochemical pActivity 7.82)
PD190599: SCN9A (biochemical pActivity 7.82)
PD190979: SCN9A (biochemical pActivity 7.82)
PD190980: SCN9A (biochemical pActivity 7.82)
PD190982: SCN9A (biochemical pActivity 7.82)
PD191452: SCN9A (biochemical pActivity 7.82)
PD192054: SCN9A (biochemical pActivity 7.82; cellular pActivity 7.48)
PD191948: SCN9A (biochemical pActivity 7.82; cellular pActivity 7.82)
PD192012: SCN9A (biochemical pActivity 7.82; cellular pActivity 7.82)
PD189291: SCN9A (biochemical pActivity 7.85)
PD191097: SCN9A (biochemical pActivity 7.85)
PD191107: SCN9A (biochemical pActivity 7.85)
PD191343: SCN9A (biochemical pActivity 7.85)
PD191449: SCN9A (biochemical pActivity 7.85)
PD191450: SCN9A (biochemical pActivity 7.85)
PD191451: SCN9A (biochemical pActivity 7.85)
PD190500: SCN9A (biochemical pActivity 7.85; cellular pActivity 7.85)
PD191919: SCN9A (biochemical pActivity 7.85; cellular pActivity 7.85)
PD189923: SCN9A (biochemical pActivity 7.89)
PD190598: SCN9A (biochemical pActivity 7.89)
PD191340: SCN9A (biochemical pActivity 7.89)
PD191807: SCN9A (biochemical pActivity 7.89)
PD192247: SCN9A (biochemical pActivity 7.89; cellular pActivity 7.88)
PD190491: SCN9A (biochemical pActivity 7.89; cellular pActivity 7.89)
PD191796: SCN9A (biochemical pActivity 7.89; cellular pActivity 7.89)
PD189686: SCN9A (biochemical pActivity 7.92)
PD189927: SCN9A (biochemical pActivity 7.92)
PD190844: SCN9A (biochemical pActivity 7.92)
PD190846: SCN9A (biochemical pActivity 7.92)
PD191237: SCN9A (biochemical pActivity 7.92)
PD191238: SCN9A (biochemical pActivity 7.92)
PD191240: SCN9A (biochemical pActivity 7.92)
PD191447: SCN9A (biochemical pActivity 7.92)
PD189685: SCN9A (biochemical pActivity 7.92); SCN5A (biochemical pActivity 4.75)
PD192001: SCN9A (biochemical pActivity 7.92; cellular pActivity 7.91)
PD189925: SCN9A (biochemical pActivity 7.96)
PD190415: SCN9A (biochemical pActivity 7.96)
PD190839: SCN9A (biochemical pActivity 7.96)
PD190984: SCN9A (biochemical pActivity 7.96)
PD190985: SCN9A (biochemical pActivity 7.96)
